Transcription factor: LBX1 (ladybird homeobox 1)
Species: Homo sapiens
Database: ChEA3 tissue library, innate immunity
Content: genes co-expressed with the factor in samples of this tissue

Co-expressed genes (300):
SLC16A9, NELL2, CYP26A1, GFRA1, TAFA5, LYPD1, FAM167A, NR2F1, NKAIN4, SFRP4, RBP1, FAM181A, PBX1, NSG1, MINAR1, ARK2C, HS6ST1, WNK2, RGMA, MYCN, CSPG5, ZNF436, LIMCH1, PDE9A, STXBP1,
LHX1, DACT2, MSI2, GDAP1L1, GBX2, GPC2, CIMAP3, BRINP1, BMP7, TMEM132B, PCSK1N, ASCL1, PLPPR1, ABAT, LCA5, PCDH18, DAB2IP, LRATD1, TSPAN18, ADCYAP1R1, PLXNA2, CXXC4, DKK3, GYG2, IL17RD,
DNALI1, NDNF, CLSTN2, SOX9, SKIDA1, NEO1, FBXL7, FBLN5, KLHL7, SRGAP3, PPP2R2B, PAX3, IFT38, CELSR2, ZIC3, DCLK2, HSPA12A, WNT3, MLF1, NUDT10, CPT1C, ZNF536, RFTN2, TTYH1, PPFIA3,
RNF157, SCHIP1, IFT81, POU3F4, FMN2, TUBB2B, IRX2-DT, RND2, UBE2QL1, SRCIN1, IRS1, PCYT1B, JAM2, SALL2, KIAA1958, PODXL, TRPC4, CHN1, C2orf80, CPLX2, MCC, TENM4, CDH13, RBMS3, ATCAY,
GRIK5, MYT1L, PARD3, DCLK1, NELL1, GPT2, ESPN, CADM3, MMP17, STX1B, SYT5, PSIP1, SOX2, OPCML, ALDH7A1, PODXL2, NAP1L3, NAP1L1, CDH4, CFAP126, WWTR1, EFNB3, GABRB3, DBN1, CADM2,
MEX3A, MORN4, MAB21L1, ADCYAP1, LRRC4B, DOK6, NLGN3, MTSS2, DTX3, GDPD2, ZC3H13, MIR1915HG, MAGI1, RFX4, FNDC5, EDNRB, CLIP3, SYT13, CTNNA2, IRX2, NPAS3, LAPTM4B, CETN2, ZIC1, RARB,
ARHGAP39, APC2, CHD7, YWHAE, RBFOX1, NHLH2, GPRASP3, MAGED4B, RCN2, DENND5B, NINL, RAB3A, CRISPLD1, ZC3H6, POU3F2, DISP3, PREPL, VANGL2, SLC8A2, SMO, SCD5, PNMA8A, NUDT11, CCDC181, PTPRN2,
PALM, SHROOM3, TSPAN11, RP11-114H7.1, GPM6B, RSF1, OGA, RUNDC3A, SOX21, ZNF423, STOX2, NKAIN1, MDK, CHRDL1, ABI2, ZNF606, SBK1, SCRT1, DLG5, POU3F3, JAM3, LMX1B, TOX3, WNK3, ADGRB2,
DNER, CLSTN3, TMEM59L, PDZD4, CACNG7, KAT6B, GRIK3, LIPG, MCHR1, ZNF532, RAB6B, IRX1, CTNND2, ELAVL3, LTBP3, NR3C2, NOVA2, CDO1, DACH1, PYGO1, GOLGA2P7, ZNF853, ITGB4, LRRN3, HS6ST2,
TUB, NFIA, PIANP, SEMA5B, NTRK2, PHYHIPL, SH3BGRL2, VAMP2, RP11-382A20.3, SV2A, ODAD4, ANK2, TJP1, NYAP1, CRB2, APLP1, CRMP1, MN1, KDM5B, PLP1, GLI2, WASF1, CACNG4, MCF2L, IFT54,
NGRN, CNIH2, LRP2, DENND2A, INHBB, B4GALNT4, CTXN1, ZNF711, PPIG, CDK5R1, SNAP91, SOX1, CLSTN1, ATP1A2, SORBS2, TUBB4A, INSYN1, TSPAN6, SLC16A14, SLC6A17, PARD3B, ZBTB18, SNCAIP, CACNG8, SEPTIN3,
FZD10, KIFAP3, STMN4, AP000275.65, IFT140, KIAA1549, FAT3, ADRA2A, ATAT1, ADGRL2, CNTFR, VAT1L, FAM171A1, PJA1, LMTK3, NSG2, SOX4, SLC10A4, TERF2IP, CADM4, OLFM1, MAP6, ERBB4, LRATD2, WASF3
